Relations of Homo sapiens ANXA7 in curated interaction databases, through Pathway Commons

ANXA7 interacts with A1BG (IntAct/BioGRID) [PMID 21900206]; A2M (IntAct/BioGRID) [PMID 21900206]; ACTB (IntAct/BioGRID) [PMID 21900206]; ACTL6B (IntAct/BioGRID) [PMID 21900206]; ADAMTS10 (IntAct/BioGRID) [PMID 21900206]; AHCY (IntAct) [PMID 28877994]; ALDH6A1 (BioGRID) [PMID 35831314]; ALG2 (BioGRID) [PMID 12445460, 20691033]; ANGPT2 (IntAct/BioGRID) [PMID 21900206]; ANTXR2 (IntAct) [PMID 20711500]; ANXA1 (BioGRID) [PMID 35831314]; ANXA4 (BioGRID) [PMID 22939629]; APC (IntAct/BioGRID) [PMID 20936779]; APLP1 (IntAct/BioGRID) [PMID 21900206]; ATP4A (BioGRID) [PMID 17255364]; ATP5F1B (IntAct/BioGRID) [PMID 21900206]; ATP5PO (BioGRID) [PMID 26344197]; ATP6V1A (IntAct/BioGRID) [PMID 21900206]; ATXN3 (IntAct/BioGRID) [PMID 21900206]; BAG6 (IntAct/BioGRID) [PMID 21900206]; BRD4 (BioGRID) [PMID 32416067]; C11orf54 (BioGRID) [PMID 26344197]; CAMKK1 (BioGRID) [PMID 26496610]; CBL (BioGRID) [PMID 36470425]; CCDC88A (BioGRID) [PMID 26496610].
ANXA7 interacts with CCDC90B (IntAct/BioGRID) [PMID 21900206]; CCNF (BioGRID) [PMID 36114006]; CCT7 (IntAct/BioGRID) [PMID 21900206]; CD14 (BioGRID) [PMID 26496610]; CD81 (IntAct) [PMID 26212323]; CDC5L (IntAct) [PMID 20467437]; CDK4 (IntAct/BioGRID) [PMID 21900206]; CELF3 (IntAct/BioGRID) [PMID 21900206]; CENPB (IntAct/BioGRID) [PMID 21900206]; CFTR (IntAct) [PMID 36012204]; CHGB (IntAct/BioGRID) [PMID 21900206]; CLEC3B (IntAct/BioGRID) [PMID 21900206]; COL11A2 (IntAct/BioGRID) [PMID 21900206]; COL4A2 (IntAct/BioGRID) [PMID 21900206]; COL4A5 (IntAct/BioGRID) [PMID 21900206]; COPS5 (BioGRID) [PMID 31950832]; COPS6 (IntAct/BioGRID) [PMID 21900206]; CPNE2 (IntAct/BioGRID) [PMID 21900206]; CPNE6 (IntAct/BioGRID) [PMID 21900206]; CREBBP (BioGRID) [PMID 32238831]; CRMP1 (IntAct/BioGRID) [PMID 21900206]; CSAD (IntAct/BioGRID) [PMID 21900206]; CSTB (BioGRID) [PMID 35831314]; CTSB (IntAct/BioGRID) [PMID 21900206]; CTTN (IntAct) [PMID 28877994].
ANXA7 interacts with CUL4A (BioGRID) [PMID 32235678]; CUL4B (IntAct/BioGRID) [PMID 21145461]; CUL5 (IntAct/BioGRID) [PMID 21145461]; DDAH2 (IntAct/BioGRID) [PMID 21900206]; DLD (IntAct/BioGRID) [PMID 29128334]; DMPK (IntAct/BioGRID) [PMID 21900206]; DNAJC11 (BioGRID) [PMID 26496610]; DOCK7 (IntAct/BioGRID) [PMID 21900206]; DVL1 (IntAct/BioGRID) [PMID 21900206]; DYNC1I1 (IntAct/BioGRID) [PMID 21900206]; EDEM1 (BioGRID) [PMID 32423001]; EEF1A1 (IntAct/BioGRID) [PMID 21900206]; ELAVL1 (BioGRID) [PMID 19322201]; ERG28 (IntAct/BioGRID) [PMID 21900206]; ESR2 (BioGRID) [PMID 29509190]; EXT2 (IntAct/BioGRID) [PMID 21900206]; F13A1 (IntAct/BioGRID) [PMID 21900206]; FAF1 (IntAct/BioGRID) [PMID 21900206]; FAHD2A (BioGRID) [PMID 35831314]; FAM20C (BioGRID) [PMID 32149426]; FAN1 (BioGRID) [PMID 26496610]; FBN3 (IntAct/BioGRID) [PMID 21900206]; FGB (IntAct/BioGRID) [PMID 21900206]; FLAD1 (IntAct/BioGRID) [PMID 21900206]; FNDC3A (BioGRID) [PMID 32963011].
ANXA7 interacts with G3BP1 (BioGRID) [PMID 26777405]; GABARAPL1 (IntAct) [PMID 20562859]; GAPDH (IntAct/BioGRID) [PMID 21900206]; GBP2 (IntAct/BioGRID) [PMID 21900206]; GDF9 (IntAct/BioGRID) [PMID 21900206]; GNB2 (IntAct/BioGRID) [PMID 21900206]; GNB5 (IntAct/BioGRID) [PMID 21900206]; GPI (BioGRID) [PMID 26344197]; HADHB (IntAct/BioGRID) [PMID 21900206]; HMGXB3 (IntAct/BioGRID) [PMID 21900206]; HNRNPL (BioGRID) [PMID 28611215]; HOXD8 (IntAct/BioGRID) [PMID 21900206]; HRAS (IntAct/BioGRID) [PMID 30639242, 34591642]; HSPA8 (BioGRID) [PMID 32687490]; HTRA4 (IntAct/BioGRID) [PMID 31470122]; HUNK (IntAct) [PMID 35914814]; ID1 (BioGRID) [PMID 11278415]; INPP5K (IntAct/BioGRID) [PMID 21900206]; INTS11 (IntAct/BioGRID) [PMID 21900206]; JAZF1 (IntAct) [PMID 35016035]; KIF11 (BioGRID) [PMID 26496610]; KIF1C (BioGRID) [PMID 26496610]; KLHL23 (IntAct/BioGRID) [PMID 21900206]; KMT2B (IntAct/BioGRID) [PMID 21900206]; LGALS9 (BioGRID) [PMID 31995728].
ANXA7 interacts with LRIF1 (IntAct/BioGRID) [PMID 21900206]; LRRK2 (IntAct) [PMID 31046837]; LYPLAL1 (BioGRID) [PMID 35831314]; MAP1LC3B (BioGRID) [PMID 33545068]; MAP3K14 (IntAct/BioGRID) [PMID 30833792]; MAPK8 (BioGRID) [PMID 26496610]; MED31 (IntAct/BioGRID) [PMID 21900206]; MOB1A (IntAct/BioGRID) [PMID 28514442, 33961781]; MOV10 (BioGRID) [PMID 22658674]; MPPED1 (IntAct/BioGRID) [PMID 21900206]; MRPL58 (BioGRID) [PMID 11278415]; MSH2 (IntAct/BioGRID) [PMID 21900206]; MYC (BioGRID) [PMID 36424410]; NAPA (IntAct) [PMID 28877994]; NAPG (IntAct) [PMID 28877994]; NGFR (IntAct/BioGRID) [PMID 21900206]; NHLRC2 (BioGRID) [PMID 31594818]; NMT2 (IntAct/BioGRID) [PMID 21900206]; NPRL2 (IntAct/BioGRID) [PMID 21900206]; NRAS (IntAct) [PMID 34591642]; NXF1 (BioGRID) [PMID 22658674]; OGT (BioGRID) [PMID 32994395]; OTUB1 (IntAct/BioGRID) [PMID 21900206]; PAAF1 (IntAct/BioGRID) [PMID 21900206]; PARK7 (BioGRID) [PMID 26344197].
ANXA7 interacts with PAX8 (IntAct/BioGRID) [PMID 20195357]; PCBP1 (BioGRID) [PMID 26344197]; PDCD6 (IntAct/HPRD) [PMID 12445460, 18256029]; PDHB (IntAct/BioGRID) [PMID 21900206]; PHGDH (IntAct) [PMID 28877994]; PIR (BioGRID) [PMID 26344197]; PKM (IntAct/BioGRID) [PMID 21900206]; PLD3 (IntAct/BioGRID) [PMID 21900206]; PLEKHA7 (IntAct) [PMID 28877994]; PPIA (BioGRID) [PMID 26496610]; PRKACA (BioGRID) [PMID 11278415]; PRKCA (HPRD) [PMID 11278415]; PRKCB (HPRD) [PMID 11278415]; PRKCG (HPRD) [PMID 11278415]; PRKG1 (BioGRID) [PMID 11278415]; PRKN (BioGRID) [PMID 35256949]; PRNP (IntAct/BioGRID) [PMID 29791485]; PSMB10 (IntAct/BioGRID) [PMID 21900206]; QARS1 (IntAct/BioGRID) [PMID 21900206]; RBBP4 (IntAct/BioGRID) [PMID 21900206]; RBM48 (IntAct/BioGRID) [PMID 21900206]; RPA1 (IntAct/BioGRID) [PMID 21900206]; RPL13 (IntAct/BioGRID) [PMID 21900206]; RPN1 (IntAct) [PMID 28877994]; RPRD1B (IntAct) [PMID 28877994].
ANXA7 interacts with RPS2 (IntAct/BioGRID) [PMID 21900206]; RPSA (IntAct) [PMID 28877994]; RRBP1 (IntAct) [PMID 28877994]; RSPRY1 (IntAct) [PMID 28877994]; S100A10 (HPRD) [PMID 1533123]; SAFB (IntAct) [PMID 28877994]; SDC4 (IntAct) [PMID 28877994]; SDF4 (IntAct/BioGRID) [PMID 21900206]; SEC13 (IntAct) [PMID 28877994]; SEC14L2 (BioGRID) [PMID 35831314]; SEC23A (IntAct) [PMID 28877994]; SEC23B (IntAct) [PMID 28877994]; SEC24C (IntAct) [PMID 28877994]; SEH1L (IntAct) [PMID 28877994]; SEMA5B (IntAct/BioGRID) [PMID 21900206]; SEMA7A (IntAct) [PMID 28877994]; SEPHS1 (IntAct) [PMID 28877994]; SEPTIN2 (IntAct) [PMID 28877994]; SEPTIN7 (IntAct) [PMID 28877994]; SERPINH1 (IntAct) [PMID 28877994]; SET (IntAct) [PMID 28877994]; SETD1A (IntAct) [PMID 28877994]; SETDB1 (IntAct/BioGRID) [PMID 21900206]; SF1 (IntAct) [PMID 28877994]; SFPQ (IntAct) [PMID 28877994].
ANXA7 interacts with SGF29 (IntAct) [PMID 28877994]; SGTA (IntAct) [PMID 28877994]; SH3GL1 (IntAct) [PMID 28877994]; SH3KBP1 (IntAct) [PMID 28877994]; SHKBP1 (IntAct) [PMID 28877994]; SIPA1L3 (IntAct) [PMID 28877994]; SLBP (IntAct) [PMID 28877994]; SMAD3 (BioGRID) [PMID 26496610]; SMN1 (IntAct) [PMID 28877994]; SMN2 (IntAct) [PMID 28877994]; SMPD1 (IntAct/BioGRID) [PMID 21900206]; SMTN (IntAct) [PMID 28877994]; SNRNP70 (IntAct) [PMID 28877994]; SNW1 (IntAct) [PMID 20467437, 28877994]; SNX9 (IntAct) [PMID 28877994]; SORBS1 (IntAct) [PMID 28877994]; SORBS2 (IntAct) [PMID 28877994]; SOX2 (BioGRID) [PMID 34732716]; SP110 (IntAct/BioGRID) [PMID 21900206]; SPG11 (IntAct); SPINT1 (IntAct) [PMID 28877994]; SPTAN1 (IntAct) [PMID 28877994]; SPTBN1 (IntAct) [PMID 28877994]; SQSTM1 (IntAct) [PMID 28877994]; SRC (IntAct/BioGRID) [PMID 11278415, 28877994].
ANXA7 interacts with SRI (IntAct/BioGRID/HPRD) [PMID 9268363, 17699613]; SRRM2 (IntAct) [PMID 28877994]; SRRT (IntAct) [PMID 28877994]; SSR1 (IntAct) [PMID 28877994]; STOML2 (IntAct) [PMID 28877994]; STON2 (IntAct) [PMID 28877994]; SUMO3 (IntAct/BioGRID) [PMID 21900206]; TAF5L (IntAct/BioGRID) [PMID 21900206]; TENT5C (BioGRID) [PMID 32963011]; TIA1 (BioGRID) [PMID 25461769]; TIAM2 (IntAct/BioGRID) [PMID 21900206]; TKT (BioGRID) [PMID 26344197]; TLE1 (IntAct/BioGRID) [PMID 21900206]; TMEM108 (IntAct/BioGRID) [PMID 21900206]; TMSB4X (IntAct/BioGRID) [PMID 21900206]; TP53 (IntAct/BioGRID) [PMID 21900206, 29653964]; TP53BP1 (IntAct/BioGRID) [PMID 29656893]; TRIM28 (BioGRID) [PMID 29955894]; TRIM67 (BioGRID) [PMID 36215168]; TRMT2A (IntAct/BioGRID) [PMID 21900206]; TTN (BioGRID) [PMID 26344197]; TUBA1A (IntAct/BioGRID) [PMID 21900206]; TUBB2B (IntAct/BioGRID) [PMID 21900206]; TUBB3 (IntAct/BioGRID) [PMID 21900206]; UBE2D1 (IntAct/BioGRID) [PMID 21900206].
ANXA7 interacts with UBE2K (BioGRID) [PMID 26496610]; UBE3C (BioGRID) [PMID 26067607]; UBQLN2 (BioGRID) [PMID 33277362]; UCHL5 (BioGRID) [PMID 21800051]; UNC119 (IntAct/BioGRID) [PMID 21900206]; USP4 (IntAct/BioGRID) [PMID 21900206]; VCP (BioGRID) [PMID 23383273]; VIM (IntAct/BioGRID) [PMID 21900206]; WDR18 (IntAct/BioGRID) [PMID 21900206]; WDR73 (IntAct/BioGRID) [PMID 21900206]; ZBTB16 (IntAct/BioGRID) [PMID 21900206]; ZNF135 (IntAct/BioGRID) [PMID 21900206]; ZNF431 (IntAct/BioGRID) [PMID 21900206]; ZRANB1 (BioGRID) [PMID 35944360].
ANXA7 is in a complex with SRI (CORUM) [PMID 9268363].